conditions
Homo sapiens, Harmonizome dataset GeneRIF Biological Term Annotations

Set type: biological term
Association: gene-biological term associations from literature-supported statements describing functions of genes
Measurement: association by literature curation

Genes (1194):
ABCA1, ABCA12, ABCA7, ABCB1, ABCB9, ABCC2, ABCC4, ABCC5, ABCC6, ABCG1, ABCG2, ACE, ACE2, ACLY, ACSS2, ACTA2, AD10, ADA, ADAM10, ADAM12, ADAM15, ADAM17, ADAMTS13, ADAMTS4, ADAMTS5,
ADARB1, ADIPOQ, ADIPOR1, ADM, ADORA2B, ADORA3, ADPGK, ADRA1B, ADRA2B, ADRA2C, ADRB2, AFP, AGER, AGT, AGTR1, AGXT, AHR, AIFM1, AIM2, AIMP1, AKAP1, AKAP13, AKT1, ALAS2, ALB,
ALDH1A1, ALDH2, ALG2, AMBN, AMBRA1, AMY1A, AMY1B, AMY1C, ANG, ANGPT1, ANGPT2, ANGPTL4, ANPEP, ANXA1, AOC3, APAF1, APCS, APEX1, APLN, APLP1, APLP2, APOA1, APOA5, APOB, APOC2,
APOC3, APOE, APP, AQP1, AQP4, AQP9, AR, AREG, ARHGDIA, ARHGEF18, ARNT, ART1, ASIC1, ATF3, ATF4, ATM, ATP1B1, ATR, ATXN2, ATXN3, AVP, AVPR1A, AXIN1, B2M, BACE1,
BAD, BAX, BCAM, BCHE, BCL11B, BCL2, BCL2A1, BCL2L1, BCL2L11, BCR, BDKRB2, BDNF, BECN1, BEST1, BID, BIRC2, BIRC3, BIRC5, BIRC6, BLM, BMAL1, BMF, BMP2, BMP7, BNIP3,
BPI, BRAF, BRCA1, BRCA2, BUB1, C19orf33, C1QBP, C3, C5AR1, C9orf72, CA9, CACNA1A, CADM1, CALCB, CALR, CAMK2G, CAMP, CAP1, CAPN1, CAPN2, CASP2, CASP3, CASP7, CASR, CAT,
CBX1, CBX3, CCL18, CCL2, CCL20, CCN1, CCN2, CCN4, CCNG1, CCR2, CCR5, CCR6, CCR8, CCS, CD163, CD177, CD200, CD200R1, CD244, CD34, CD36, CD40, CD40LG, CD44, CD47,
CD63, CD83, CDC25A, CDC25B, CDC42, CDH5, CDK8, CDKN1A, CDKN1B, CDKN2A, CDX2, CEACAM1, CEBPA, CEBPB, CENPA, CFH, CFL1, CFTR, CGA, CHEK1, CHGA, CHI3L1, CHMP4A, CHRNA7, CIB1,
CLCN3, CLDN2, CLNS1A, CLU, CNDP1, CNR1, COL1A1, COL1A2, COL2A1, COL4A1, COL4A3, COL4A4, COLEC12, COMT, COP1, COPS5, CORT, COX4I1, CP, CPB2, CPD, CPT1A, CPT2, CREB1, CREB3L1,
CRISP2, CRP, CRTC2, CRYAA, CRYAB, CSF2, CSF3, CSK, CSRP3, CTBP1, CTC1, CTHRC1, CTLA4, CTNNB1, CTSB, CTSD, CTSG, CTSK, CTSL, CUL9, CX3CL1, CXADR, CXCL10, CXCL12, CXCL16,
CXCL3, CXCL5, CXCL8, CXCR2, CXCR4, CYBA, CYBB, CYGB, CYP11B2, CYP19A1, CYP24A1, CYP2C9, CYP2E1, CYP3A4, DAB2, DAPK1, DAXX, DBH, DBNL, DCXR, DEFA1, DEFA3, DEFA5, DEFB1, DEFB103A,
DEFB103B, DEFB4A, DFFA, DFFB, DGKE, DIABLO, DICER1, DIO3, DLL4, DMP1, DNAJB11, DNMT3A, DOK3, DPF2, DPP4, DPYD, DRD2, DST, DTNBP1, DUSP1, DUSP9, DYRK2, E2F1, ECE1, EDN1,
EEF2K, EFNB1, EFNB2, EGF, EGFR, EGLN1, EGLN2, EGLN3, EGR1, EIF2A, EIF2AK2, EIF2S1, EIF4EBP1, EIF4G1, EIF5B, ELAVL1, ELN, ENG, ENPEP, ENPP1, ENPP3, EP300, EPAS1, EPCAM, EPO,
ERAP1, ERBB2, ERBB4, ERO1B, ERVW-1, ESR1, ESR2, ESRRB, ETS1, ETS2, EVC2, F10, F11R, F2, F3, F7, F8, FABP3, FABP4, FAS, FASLG, FASTKD3, FBH1, FBN1, FBXO32,
FCGR2A, FCGR2B, FCGR3A, FCGR3B, FCHO2, FCN1, FDXR, FERMT2, FERMT3, FGF1, FGF17, FGF18, FGF19, FGF2, FGF8, FGFR1, FGFR3, FHIT, FHL2, FKBP5, FLI1, FLNA, FLT1, FLT3, FLT4,
FMR1, FNDC5, FOLH1, FOLR1, FOXA1, FOXC1, FOXC2, FOXM1, FOXO1, FOXO3, FOXO4, FOXP3, FPR3, FSHB, FST, FSTL1, FTH1, FUS, FXN, G0S2, GABPB1, GADD45A, GAP43, GAPDH, GAS6,
GATA1, GATA3, GBF1, GC, GDF15, GDF3, GFRA1, GGT1, GH1, GH2, GHRL, GHSR, GJA1, GLP1R, GMFB, GNB5, GP1BA, GP6, GPER1, GPR132, GPR55, GPR65, GRB10, GRIN1, GRK5,
GRM3, GRM5, GRN, GSK3A, GSK3B, GSN, GSTM1, GSTP1, GSTT1, GTF2A1, GUCY1B2, GYS2, H2AX, HAMP, HAP1, HAS2, HAVCR2, HBA1, HBFQTL2, HCAR2, HCN2, HCN4, HDAC1, HDAC6, HEPH,
HERC1, HERC5, HES1, HFE, HGF, HIF1A, HIF1AN, HIPK2, HJV, HLA-A, HLA-B, HLA-DQB1, HLA-DRB1, HLA-G, HLX, HMGB1, HMOX1, HMOX2, HNF4A, HNRNPD, HNRNPK, HOXB4, HP, HPSE, HPX,
HRAS, HRH4, HS6ST1, HSF1, HSP90AA1, HSP90AA2P, HSPA1A, HSPA1B, HSPA4, HSPA5, HSPA6, HSPA7, HSPB1, HSPD1, HTR1A, HTR1B, HTR2A, HTT, HYAL2, HYOU1, HYPK, IAPP, ICAM1, IDH1, IDO1,
IDO2, IER3, IFIH1, IFNA1, IFNA2, IFNA8, IFNAR1, IFNE, IFNG, IFNL1, IFNL2, IFNL3, IFNLR1, IFT54, IGF1, IGF1R, IGF2BP3, IGFBP1, IGFBP2, IGFBP3, IGFL1, IGFLR1, IKBKB, IKBKG, IKZF2,
IL10, IL13, IL13RA1, IL15, IL17A, IL18, IL1B, IL1R2, IL2, IL22, IL24, IL31, IL32, IL6, IL6R, IL7, INO80, INS, INSIG1, INSIG2, INSL5, INSR, IREB2, IRF1, IRF2,
IRF3, ITCH, ITGA2, ITGA2B, ITGA4, ITGA9, ITGAM, ITGAV, ITGAX, ITGB1, ITGB2, ITGB3, ITPR1, JAK2, JUN, KAT5, KCNA3, KCNE1, KCNE2, KCNH2, KCNJ12, KCNJ14, KCNJ2, KCNJ4, KCNJ5,
KCNMA1, KCNMB1, KCNQ1, KCNQ4, KDM1A, KDR, KHDRBS1, KIR2DL4, KIR2DS1, KISS1, KIT, KLF2, KLF6, KLHL1, KLK3, KLRC1, KLRD1, KLRK1, KRAS, KRT18, L1CAM, LACRT, LAMC2, LAMTOR5, LAT,
LCT, LDB3, LDLR, LEAP2, LEP, LEPQTL1, LEPR, LGALS1, LGALS3, LGALS9, LILRA3, LIMS1, LIPC, LMAN1, LMNA, LNPEP, LOX, LOXL1, LPIN1, LPL, LRP1, LRP5, LRRK2, LYZ, MAFA,
MALAT1, MANF, MAP2, MAP2K1, MAP2K4, MAP3K5, MAPK1, MAPK14, MAPK3, MAPK8, MAPK9, MAPT, MARVELD2, MAZ, MC2R, MCAM, MCFD2, MDFIC, MDK, MDM2, MDM4, MEDAG, MEF2C, MEP1B, MET,
MFAP4, MGAT4A, MGAT4B, MGMT, MICA, MICB, MIF, MIR100, MIR125B1, MIR126, MIR143, MIR146A, MIR195, MIR19B1, MIR19B2, MIR208A, MIR20A, MIR21, MIR210, MIR221, MIR23A, MIR24-2, MIR25, MIR27A, MIR299,
MIR29A, MIR29C, MIR31, MIR92A1, MITF, MLC1, MLH1, MMP1, MMP10, MMP11, MMP14, MMP2, MMP28, MMP3, MMP9, MPO, MPV17, MPZ, MRPL41, MSLN, MSMO1, MSRA, MST1R, MSTN, MTDH,
MTHFR, MTNR1A, MTOR, MUC1, MUC17, MUC5AC, MYB, MYC, MYH11, MYH9, NAMPT, NANOG, NCF2, NCR3, NCR3LG1, NDRG2, NECTIN1, NES, NEWENTRY, NFAT5, NFATC1, NFE2L2, NFKB1, NGB, NGF,
NHEJ1, NKX6-1, NLGN4X, NLRP5, NME1, NOD2, NOP53, NOS1, NOS2, NOS3, NOTCH1, NOTCH2, NOTCH3, NOX1, NOX4, NPC2, NPM1, NPPA, NPPB, NPSR1, NPY, NR0B1, NR1H4, NR1I2, NR3C1,
NR3C2, NR4A1, NR5A1, NRAS, NREP, NRG1, NRP1, NRP2, NTRK3, NTS, NTSR1, NUAK1, NUCB2, NUP88, NXNL1, OCA2, OCLN, OGG1, OLR1, OPN1SW, OPN4, ORC2, OSR1, OXT, P2RX7,
P2RY11, P2RY12, P2RY2, P4HA1, P4HA2, P4HB, PADI2, PADI4, PANK2, PAPPA2, PARK7, PARP1, PAX5, PCK2, PCNA, PCYT2, PDCD5, PDE1C, PDGFB, PDGFRA, PDK2, PDK4, PDX1, PDZK1, PEBP1,
PER2, PFKFB3, PGC, PGF, PGK1, PGM1, PGR, PHB1, PI3, PIAS4, PIGF, PIM1, PIM3, PINK1, PLA2G3, PLA2G4A, PLA2G5, PLAT, PLG, PLK1, PLOD2, PML, PNOC, PNPLA2, PNPT1,
POLB, POLDIP3, POLG, POLI, POLM, POMC, POMGNT1, POMT1, PON1, POR, POSTN, POU1F1, POU2F1, POU5F1, POU5F1B, PPARA, PPARG, PPARGC1A, PPIA, PPP1CB, PPP1R15A, PPP2R2A, PPP2R5A, PPP3CB, PRDX3,
PRDX4, PRDX5, PREP, PRKAA1, PRKAA2, PRKAB1, PRKAG2, PRKAR1A, PRKCA, PRKCD, PRKCE, PRKCZ, PRKDC, PRKN, PRNP, PROC, PROCR, PROM1, PRSS2, PRSS56, PSAT1, PSEN1, PSEN2, PSMA7, PSMD10,
PTEN, PTGS1, PTGS2, PTHLH, PTPN11, PTPN2, PTPRC, PTPRJ, PTPRZ1, PTX3, PYY, RAC1, RAD51, RAF1, RAPGEF2, RASA1, RB1, RBL2, RBM42, RCAN3, RCOR1, RECK, REEP6, REG3A, RELA,
RELN, REST, RET, RETN, RETNLB, REV3L, RGS9, RHBG, RHCG, RHOA, RHOB, ROCK1, ROCK2, RPLP2, RPS19, RPS6KB1, RRM2, RTN4, RTN4R, RUNX2, RUVBL2, RYR1, RYR2, S100A8, S100A9,
S100B, S1PR1, S1PR3, S1PR5, SAA1, SCARB1, SCD, SCN2A, SCN5A, SCNN1A, SCNN1B, SCNN1G, SCP2, SDC1, SDHD, SELE, SELENOP, SELL, SELPLG, SEMG1, SEMG2, SERPINA1, SERPINA3, SERPINB5, SERPINC1,
SERPINE1, SERPINF1, SERPING1, SET, SF1, SFN, SGK1, SH2B1, SHBG, SHC1, SHOC2, SHOX, SIAH2, SIGLEC9, SIGMAR1, SIK3, SIM2, SIRPA, SIRT1, SIRT3, SIRT6, SKOR1, SKP2, SLC12A1, SLC12A2,
SLC12A3, SLC12A4, SLC12A5, SLC12A6, SLC12A7, SLC14A2, SLC17A1, SLC19A1, SLC1A1, SLC22A5, SLC25A14, SLC25A5, SLC26A2, SLC26A4, SLC26A9, SLC29A4, SLC2A1, SLC2A9, SLC39A14, SLC3A2, SLC4A1, SLC6A3, SLC6A4, SLC8A1, SLC9A1,
SLC9A3, SLCO1A2, SLU7, SNCA, SND1, SNW1, SOAT2, SOCS1, SOD1, SOD2, SOD3, SORT1, SOS1, SOX2, SP1, SPARC, SPHK1, SPP1, SPRY4, SPTAN1, SQSTM1, SRC, SREBF1, SREBF2, SREK1,
SRF, SRGN, SRSF10, SRSF3, ST13P4, ST18, STAB1, STAT2, STAT3, STAT4, STAT5A, STAT5B, STAT6, STC1, STK35, STK39, STK4, STN1, STUB1, STX6, STXBP1, SULF1, SUMO1, SUV39H1, TAB1,
TAC1, TALDO1, TARDBP, TBP, TBX21, TCF7L2, TCN2, TEAD4, TEC, TEK, TERT, TF, TFAM, TFAP2A, TFF1, TFF2, TFF3, TFR2, TFRC, TGFB1, TGFBR1, TGM2, TH, THAP5, THBD,
TIMP1, TIMP2, TKTL1, TLL1, TLR2, TLR3, TLR4, TLR9, TM4SF5, TMEM109, TMEM74, TMPRSS15, TMX1, TNC, TNF, TNFAIP3, TNFRSF10B, TNFRSF11B, TNFRSF17, TNFRSF1B, TNFRSF9, TNFSF10, TNFSF11, TNFSF12, TNFSF13B,
TNFSF4, TNNI3, TNNT1, TNNT2, TNR, TOP1, TOP2A, TOP2B, TP53, TP53INP2, TP63, TPBG, TPH2, TPI1, TPO, TPSAB1, TRAF2, TRAF6, TRIAP1, TRIB3, TRIM63, TRPA1, TRPC3, TRPM2, TRPM7,
TRPM8, TRPV1, TRPV4, TSC1, TSC2, TSLP, TSPO, TTN, TTR, TUBB3, TUBB4A, TXN, TXN2, TXNIP, TXNRD1, TYR, UBC, UBE2S, UBE2T, UCHL1, UCN3, UCP2, UCP3, UGDH, ULK1,
UMOD, UNC119, UQCC1, USP4, UTS2, UVRAG, VAPB, VAV1, VCAM1, VCP, VDAC1, VDAC2, VDR, VEGFA, VEGFB, VEGFC, VHL, VIM, VKORC1, VNN2, VWF, WARS1, WEE1, WNK3, WNT3A,
WNT5A, WNT7A, WSB1, WWP1, XAF1, XBP1, XCL1, XDH, XIAP, XPO1, XRN2, YAP1, YBX1, YWHAE, YWHAQ, YY1, ZBTB17, ZFAND2A, ZNF469
